hoxd9
Homo sapiens, Harmonizome dataset GeneRIF Biological Term Annotations

homeobox D9. This gene belongs to the homeobox family of genes. The homeobox genes encode a highly conserved family of transcription factors that play an important role in morphogenesis in all multicellular organisms. Mammals possess four similar homeobox gene clusters, HOXA, HOXB, HOXC and HOXD, located on different chromosomes, consisting of 9 to 11 genes arranged in tandem. This gene is one of several homeobox HOXD genes located at 2q31-2q37 chromosome regions. Deletions that removed the entire HOXD gene cluster or 5' end of this cluster have been associated with severe limb and genital abnormalities. The exact role of this gene has not been determined. [provided by RefSeq, Jul 2008] (NCBI Entrez Gene Database, 3235)

Set type: biological term
Association: gene-biological term associations from literature-supported statements describing functions of genes
Measurement: association by literature curation

Genes (3):
- HOXD13 (homeobox D13)
- HOXD9 (homeobox D9)
- PBX1 (PBX homeobox 1)
